# bilirubin transmembrane transporter activity

Organism: Homo sapiens
Source: Gene Ontology annotations
Aspect: molecular function
Evidence codes: IMP mutant phenotype; TAS traceable author statement

Enables the transfer of bilirubin from one side of a membrane to the other. Bilirubin is a linear tetrapyrrole produced in the reticuloendothelial system from biliverdin and transported to the liver as a complex with serum albumin. In the liver, bilirubin is converted to bilirubin bisglucuronide, which is excreted in the bile.

Genes annotated directly (1):
- ABCC2 (ATP binding cassette subfamily C member 2): enables, IMP PMID:10421658; TAS

Identifier: GO:0015127
Parent terms: is a dicarboxylic acid transmembrane transporter activity
